Organism: Bos taurus
Source: Gene Ontology annotations
Aspect: biological process
Evidence codes: IEA electronic annotation; ISS sequence or structural similarity

Genes annotated directly (1):
- CCER1 (coiled-coil glutamate rich protein 1): involved in, ISS; IEA

Genes annotated directly: involved in, IEA (8):
PRM1 KAT5 BRDT CHD5 PIWIL1 H2BC1 TSSK6 SYCP3

Genes annotated directly: involved in, ISS (4):
- RNF8 (ring finger protein 8)
- TNP1 (transition protein 1)
- TNP2 (transition protein 2)
- PSME4 (proteasome activator subunit 4)

GO term: sperm DNA condensation
The progressive compaction of the spermatid chromatin so that it reaches a level of condensation that is not compatible with nuclear activities such as transcription or DNA replication.
Identifier: GO:0035092
Synonyms: sperm chromatin condensation
Parent terms: is a chromatin organization; part of spermatid nucleus differentiation
